brainstem development
Mus musculus, Gene Ontology annotations

The progression of the brainstem from its formation to the mature structure. The brainstem is the part of the brain that connects the brain with the spinal cord.

Identifier: GO:0003360
Parent terms: is a animal gross anatomical part developmental process
Aspect: biological process
Evidence codes: IEA electronic annotation; IMP mutant phenotype

Genes annotated directly (7):
- Atf2 (activating transcription factor 2): involved in, IMP PMID:21533046
- Atic (5-aminoimidazole-4-carboxamide ribonucleotide formyltransferase/IMP cyclohydrolase): involved in, IEA
- Cntfr (ciliary neurotrophic factor receptor): acts upstream of or within, IMP (results in development of dorsal motor nucleus of vagus nerve) PMID:7585948; IMP (results in development of facial nucleus) PMID:7585948; IMP (results in development of trigeminal V motor nucleus) PMID:7585948
- Gart (phosphoribosylglycinamide formyltransferase): involved in, IEA
- Nlgn4l (neuroligin 4-like): involved in, IMP PMID:18227507
- Phox2b (paired-like homeobox 2b): involved in, IEA
- Smad4 (SMAD family member 4): acts upstream of or within, IMP (results in development of brainstem nucleus) PMID:21300867
